Organism: Saccharomyces cerevisiae
Source: YeastEnrichr library Pfam Domains 2019
Set type: genes whose proteins contain a domain or belong to a family

Genes (28):
- ADP1 (putative ATP-dependent permease ADP1)
- ARB1 (ATP-binding cassette family ATPase ARB1)
- ATM1 (ATP-binding cassette Fe/S cluster precursor transporter ATM1)
- AUS1 (ATP-binding cassette sterol transporter AUS1)
- BPT1 (ATP-binding cassette bilirubin transporter BPT1)
- CAF16 (putative ATP-binding cassette family ATPase CAF16)
- GCN20 (putative AAA family ATPase GCN20)
- HEF3 (translation elongation factor EF-3)
- MDL1 (ATP-binding cassette permease MDL1)
- MDL2 (ATP-binding cassette permease MDL2)
- NEW1 (New1p)
- NFT1 (putative multidrug transporter NFT1)
- PDR10 (ATP-binding cassette multidrug transporter PDR10)
- PDR11 (ATP-binding cassette multidrug transporter PDR11)
- PDR12 (ATP-binding cassette multidrug transporter PDR12)
- PDR15 (ATP-binding cassette multidrug transporter PDR15)
- PDR18 (ATP-binding cassette multidrug transporter PDR18)
- PDR5 (ATP-binding cassette multidrug transporter PDR5)
- PXA1 (ATP-binding cassette long-chain fatty acid transporter PXA1)
- PXA2 (ATP-binding cassette long-chain fatty acid transporter PXA2)
- RLI1 (Fe-S cluster-binding ribosome biosynthesis protein)
- SNQ2 (ATP-binding cassette transporter SNQ2)
- STE6 (ATP-binding cassette a-factor transporter STE6)
- VMR1 (putative ATP-binding cassette multidrug transporter VMR1)
- YBT1 (bile acid-transporting ATPase YBT1)
- YCF1 (ATP-binding cassette glutathione S-conjugate transporter YCF1)
- YEF3 (translation elongation factor EF-3)
- YOR1 (ATP-binding cassette transporter YOR1)

Gene set: ABC tran
